Organism: Canis lupus familiaris
Source: Gene Ontology annotations
Aspect: biological process
Evidence codes: IBA biological aspect of ancestor; IEA electronic annotation

Genes annotated directly (2):
- VCAM1 (vascular cell adhesion molecule 1): involved in, IBA
- ICAM5 (intercellular adhesion molecule 5): involved in, IBA

Genes annotated directly: involved in, IBA; IEA (7):
- LOC480476 (intercellular adhesion molecule 5)
- CD177 (CD177 molecule)
- ICAM1 (intercellular adhesion molecule 1)
- OLR1 (oxidized low density lipoprotein receptor 1)
- FERMT3 (FERM domain containing kindlin 3)
- ICAM4 (intercellular adhesion molecule 4)
- ICAM3 (intercellular adhesion molecule 3)

Genes annotated directly: involved in, IEA (9):
APOA4, EZR, ITGA4, ITGAL, ITGB2, JAM2, NT5E, PECAM1, SYK

Further genes annotated to more specific terms (18):
- A0A8I3N5L4
- ADD2 (adducin 2)
- BMP7 (bone morphogenetic protein 7)
- CX3CR1 (C-X3-C motif chemokine receptor 1)
- GCNT1 (glucosaminyl (N-acetyl) transferase 1)
- IL1B (interleukin 1 beta)
- ITGAM (integrin subunit alpha M)
- ITGB7 (integrin subunit beta 7)
- LOC119881359 (nuclear pore-associated protein 1-like)
- MADCAM1 (mucosal vascular addressin cell adhesion molecule 1)
- PODXL2 (podocalyxin like 2)
- RAC2 (Rac family small GTPase 2)
- S100A9 (S100 calcium binding protein A9)
- SELE (selectin E)
- SELL (selectin L)
- SELPLG (selectin P ligand)
- STK10 (serine/threonine kinase 10)
- TNF (tumor necrosis factor)

GO term: leukocyte cell-cell adhesion
The attachment of a leukocyte to another cell via adhesion molecules.
Identifier: GO:0007159
Synonyms: leukocyte adhesion; leukocyte cell adhesion
Parent terms: is a cell-cell adhesion
Child terms with annotated genes: leukocyte adhesion to vascular endothelial cell (13); leukocyte aggregation (7)
